GO term: alkylbase DNA N-glycosylase activity
Species: Saccharomyces cerevisiae S288C
Database: Gene Ontology annotations
Description: Catalysis of the reaction: DNA with alkylated base + H2O = DNA with abasic site + alkylated base. This reaction is the hydrolysis of DNA by cleavage of the N-C1' glycosidic bond between the target damaged DNA base and the deoxyribose sugar to remove an alkylated base, leaving an apyrimidinic or apurinic site.
Identifier: GO:0003905
Synonyms: alkylbase DNA glycosidase activity; DNA-3-methyladenine glycosidase II activity
Parent terms: is a DNA N-glycosylase activity
Child terms with annotated genes: DNA-3-methylbase glycosylase activity (1); DNA-7-methylguanine glycosylase activity (1)
Aspect: molecular function
Evidence codes: IDA direct assay; IEA electronic annotation

Genes annotated directly (1):
- MAG1 (DNA-3-methyladenine glycosylase II): enables, IDA (has input 3-methylguanine) PMID:2265619; IDA (has input 7-methylguanine) PMID:2265619; IDA PMID:2682633; IEA
